Organism: Mus musculus
Source: CellMarker 2.0
Tissue: Undefined
Condition: normal

Marker genes (1):
- Siglecf (sialic acid binding Ig-like lectin F): experiment (PMID 33031383)

Cell type: Alveolar macrophage, Undefined
Cell Ontology: CL:0000583
Papers: Network analysis of transcriptomic diversity amongst resident tissue macrophages and dendritic cells in the mouse mononuclear phagocyte system. PLoS biology 2020 (PMID 33031383)
